# Cercopithecine alphaherpesvirus 2 tegument serine/threonine protein kinase (gene: UL13)

Organism: Homo sapiens
Source: Enrichr library Virus-Host PPI P-HIPSTer 2020
Set type: human proteins that interact, or are predicted to interact, with a virus or viral protein
Resource: http://phipster.org/

Genes (377):
AAK1, ABL1, ABL2, ACVR1C, ACVR2B, ADCK1, ADCK5, ADGRG2, ADRB2, AKT1, ALK, APP, ARHGAP23, ARHGAP32, ARHGEF11, ARHGEF4, ATP1B1, AURKA, AURKC, BAG3, BARD1, BCR, BMX, BRAF, BRCA1,
BRF2, BTK, CAB39, CABLES1, CABLES2, CAMK1D, CAMK2A, CAMKK1, CAMKK2, CAMKV, CCNA1, CCNA2, CCNB1, CCNB3, CCND1, CCND2, CCND3, CCNE1, CCNG1, CCNG2, CCNP, CCNQ, CCNT1, CCNYL1, CCNYL2,
CCNYL3, CD8A, CDK1, CDK10, CDK13, CDK2, CDK4, CDK5, CDK5R1, CDK5R2, CDK7, CDK9, CDKL2, CDKL4, CDKN2A, CELSR1, CHEK1, CHEK2, CHUK, CIT, CNTD1, COBL, COPB1, COQ8A, CSK,
CSNK1A1, CSNK1A1L, CSNK1E, CSNK1G1, CSNK1G2, CSNK1G3, CSNK2A1, CSNK2A2, CSNK2A3, CTDP1, CTNNB1, CTR9, CUL1, DAAM1, DAPK1, DAPK2, DAPK3, DCLK1, DCLK2, DDX3X, DIAPH1, DIPK1A, DIPK1B, DIPK1C, DIPK2A,
DYRK1B, DYRK3, EGFR, EIF2AK2, EIF4A3, ELAVL1, EML5, EML6, ENAH, EP300, EPHA10, EPHA5, EPHA6, EPHB2, ERBB2, ERBB3, ERBB4, ERN2, ESR1, EVL, EZR, FASLG, FGFR1, FGFR2, FGFR4,
FLT1, FN1, FRK, FYN, GIN1, GLI1, GLIS3, GRB2, GRK1, GRK2, GRK4, GRK5, GRK7, GSK3A, GSK3B, GTF2B, GUCY2D, HCK, HDAC1, HIPK1, HIPK3, HIPK4, HNRNPA2B1, HSF5, HSPA4,
HSPA8, IGF1R, IKBKB, IKBKE, ILK, INSR, IRAK1, IRAK4, IRS1, IRS2, IRS4, ITGA4, ITK, ITPR3, JAK1, JAK2, JAK3, KANK4, KIT, KSR2, LATS1, LCK, LILRB1, LILRB2, LIMK1,
LIMK2, LMTK3, LRRK2, LYN, MACF1, MAK, MAP2K1, MAP2K2, MAP2K3, MAP2K6, MAP2K7, MAP3K1, MAP3K10, MAP3K11, MAP3K13, MAP3K14, MAP3K19, MAP3K2, MAP3K3, MAP3K4, MAP3K5, MAP3K7, MAP3K8, MAP4K1, MAPK1,
MAPK12, MAPK14, MAPK15, MAPK3, MAPK4, MAPK6, MAPK8, MAPKAPK5, MARK1, MARK2, MARK3, MARK4, MAST2, MAST4, MEF2A, MINK1, MMS19, MSN, MUSK, MYC, MYLK, MYLK2, MYLK3, MYLK4, NDUFA9,
NEK10, NEK3, NEK4, NEK5, NEK6, NEK7, NEK9, NIM1K, NLK, NOTCH1, NPR1, NRBP2, NUAK1, NUAK2, OXSR1, PAICS, PAK1, PAK2, PAK4, PASK, PCK1, PDE4D, PDGFRB, PDIK1L, PDPK1,
PDPK2P, PEAK3, PFAS, PHKG2, PHLPP1, PIM1, PIM3, PKDCC, PKM, PKN1, PKN3, PLEKHA7, PLK1, PLK2, PLK4, PLS3, PNCK, PRKAA1, PRKAB1, PRKAB2, PRKACA, PRKACB, PRKAR1B, PRKAR2A, PRKAR2B,
PRKCA, PRKCB, PRKCD, PRKCE, PRKCG, PRKCI, PRKCQ, PRKCZ, PRKD1, PRKD2, PRKD3, PRKX, PRKY, PSKH1, PSKH2, PSMD4, PTK2, PTK2B, PTK6, PTPN7, PXK, RAB24, RAD23B, RAF1, RBL1,
RET, RIOK3, RPL27A, RPS6KA1, RPS6KA3, RPS6KB1, RPS6KC1, RPS6KL1, RSKR, RUNX1T1, RYK, SBK1, SBK2, SBK3, SCYL1, SCYL2, SCYL3, SFN, SGK3, SHANK3, SIK1, SIK3, SIRT1, SMAD3, SNRK,
SRC, SRMS, SRPK1, SRPK2, SSH2, STAT1, STAT3, STK11, STK24, STK25, STK26, STK3, STK31, STK32A, STK32B, STK32C, STK33, STK4, STK40, STKLD1, SUMO1, SUMO2, TAOK1, TAP2, TBCK,
TEC, TESK1, TESK2, TEX14, TGFBR1, TNK1, TP53, TRIB2, TRIB3, TRIM28, TSSK2, TSSK3, TSSK4, TSSK6, TTBK1, TTN, ULK2, ULK4, USP39, VCP, WEE2, YWHAB, YWHAE, YWHAG, YWHAH,
YWHAQ, YWHAZ
